Organism: Rattus norvegicus
Source: TISSUES (Jensen lab), knowledge channel; confidence from 1 to 5
Aspect: BrendaTissueOBO

Genes annotated directly: confidence 4, UniProtKB-RC (5):
Cfl1 Dstn Eef1a1 Prp25l1 Rab26

Term: parotid gland
Either of a pair of large serous salivary glands situated below and in front of the ear.
Identifier: BTO:0001004
Parent terms: is a salivary gland; part of ear
